Organism: Homo sapiens
Source: Human Phenotype Ontology gene annotations

Genes with this phenotype in their diseases (5):
- WAS (WASP actin nucleation promoting factor): Wiskott-Aldrich syndrome (OMIM:301000, 1/11)
- MEFV (MEFV innate immunity regulator, pyrin): Sweet syndrome (ORPHA:3243, frequent); Sweet syndrome (OMIM:608068)
- DNASE1L3 (deoxyribonuclease 1L3): Hypocomplementemic urticarial vasculitis (ORPHA:36412, very frequent)
- LYN (LYN proto-oncogene, Src family tyrosine kinase): autoinflammatory disease, systemic, with vasculitis (OMIM:620376, 2/2)
- PTPN6 (protein tyrosine phosphatase non-receptor type 6): Sweet syndrome (ORPHA:3243, frequent)

Phenotype: Small vessel vasculitis
A type of vasculitis (inflammation of blood vessel walls) that affects blood vessels that are smaller than arteries, i.e., arterioles, venules, and capilllaries.
Identifier: HP:0011944
Parent terms: is a Vasculitis by anatomical site
